# agammaglobulinemia 5

Organism: Homo sapiens
Source: Rat Genome Database disease ontology annotations
Evidence codes: IAGP association of genotype and phenotype

An agammaglobulinemia that has material basis in heterozygous mutation in the LRRC8A gene on chromosome 9q34.

Genes annotated directly (1):
- LRRC8A (leucine rich repeat containing 8 VRAC subunit A): IAGP from ClinVar; IAGP from OMIM; IAGP from ClinVar PMID:14660746; 2 more

Identifier: DOID:0080588
Synonyms: AGM5; autosomal dominant agammaglobulinemia 5; autosomal dominant agammaglobulinemia due to LRRC8A defect
Parent terms: is a autosomal dominant disease; is a agammaglobulinemia
